# microcephaly, growth deficiency, seizures, and brain malformations

Organism: Xenopus tropicalis
Source: Alliance of Genome Resources disease annotations
Evidence codes: IEA electronic annotation

A syndrome that is characterized by intrauterine growth retardation, postnatal growth deficiency with severe microcephaly, and poor or absent psychomotor development, and that has material basis in homozygous mutation in the WDR4 gene on chromosome 21q22.

Associated genes (1):
- wdr4 (WD repeat domain 4): implicated via orthology, IEA based on WDR4 (Hsa)

Identifier: DOID:0081051
Synonyms: MIGSB
Parent terms: is a microcephaly; is a epilepsy; is a syndrome; is a Growth Disorders; is a Nervous System Malformations
